Disease: retinitis pigmentosa 7
Species: Drosophila melanogaster
Database: Alliance of Genome Resources disease annotations
Description: A retinitis pigmentosa that has material basis in mutation in the PRPH2 gene on chromosome 6p21.
Identifier: DOID:0110383
Synonyms: retinitis pigmentosa 7, digenic; retinitis pigmentosa 7 with Bull's-eye maculopathy; ROM1-RELATED CONDITION; RP7
Parent terms: is a autosomal dominant disease; is a autosomal recessive disease; is a digenic disease; is a retinitis pigmentosa; is a Leber congenital amaurosis
Evidence codes: IEA electronic annotation

Associated genes (1):
- Tsp33B (Tetraspanin 33B): implicated via orthology, IEA based on ROM1 (Hsa)
